# ISOPROTURON

Organism: Homo sapiens
Source: DSigDB
Evidence: PubChem bioassay activity

Targets (1):
- AHR (aryl hydrocarbon receptor): AhR Potency (uM) 61.0684 uM; Potency 68.5199 uM
